# Purine nucleoside phosphorylases (PNP)

Organism: Drosophila melanogaster
Source: FlyBase gene groups

Members (4):
CG16758, CG18128, CG31115, Mtap

Identifier: FBgg0001141
Parent terms: subgroup of Pentosyltransferases (PENT)
